Organism: Escherichia coli K-12 MG1655
Source: iModulonDB, dataset precise815
Method: independent component analysis of an RNA expression compendium
Expression variance explained: 0.39%

Member genes:
- yacL (b0119): UPF0231 family protein YacL [Function unknown]
- rpnC (b0132): recombination-promoting nuclease RpnC [Replication, recombination and repair]
- ivy (b0220): periplasmic chaperone, inhibitor of vertebrate C-type lysozyme [Post-translational modification, protein turnover,and chaperones]
- yahC (b0317): uncharacterized protein YahC [Function unknown]
- yaiL (b0354): DUF2058 domain-containing protein YaiL [Function unknown]
- mak (b0394): manno(fructo)kinase [Carbohydrate transport and metabolism]
- ybbC (b0498): PF15631 family protein YbbC [Function unknown]
- gstB (b0838): glutathione S-transferase GstB [Post-translational modification, protein turnover,and chaperones]
- ycaK (b0901): putative NAD(P)H-dependent oxidoreductase YcaK [Function unknown]
- msyB (b1051): acidic protein that suppresses heat sensitivity of a secY mutant [Function unknown]
- ycgJ (b1177): PF05666 family protein YcgJ [Function unknown]
- sohB (b1272): S49 peptidase family protein [Post-translational modification, protein turnover,and chaperones]
- ydbJ (b4529): DUF333 domain-containing protein YdbJ [Function unknown]
- ydbL (b1383): DUF1318 domain-containing protein YdbL [Function unknown]
- yncJ (b1436): protein YncJ [Function unknown]
- curA (b1449): NADPH-dependent curcumin/dihydrocurcumin reductase [Function unknown]
- ydcD (b1457): uncharacterized protein YdcD
- ydfT (b1559): Qin prophage; putative antitermination protein Q [Transcription]
- ydhI (b1643): DUF1656 domain-containing protein YdhI [Function unknown]
- ydhQ (b1664): adhesin-like autotransporter YdhQ [Cell wall/membrane/envelope biogenesis]
- fumD (b1675): fumarase D [Function unknown]
- ydiZ (b1724): protein YdiZ [Function unknown]
- yeaQ (b1795): PF04226 family protein YeaQ [Function unknown]
- yebO (b1825): uncharacterized protein YebO [Function unknown]
- tcyJ (b1920): cystine ABC transporter periplasmic binding protein [Amino acid transport and metabolism]
- dsrB (b1952): protein DsrB [Function unknown]
- yodC (b1957): protein YodC [Function unknown]
- yedI (b1958): conserved inner membrane protein YedI [Function unknown]
- cobS (b1992): cobalamin 5'-phosphate synthase [Coenzyme transport and metabolism]
- cobU (b1993): cobinamide-P guanylyltransferase/cobinamide kinase [Coenzyme transport and metabolism]
- dacD (b2010): D-alanyl-D-alanine carboxypeptidase DacD [Cell wall/membrane/envelope biogenesis]
- yegR (b2085): uncharacterized protein YegR
- yfdY (b2377): DUF2545 domain-containing protein YfdY [Function unknown]
- yffQ (b2448): CPZ-55 prophage; uncharacterized protein YffQ
- cas2 (b2754): CRISPR-associated endoribonuclease Cas2 [Replication, recombination and repair]
- yhdZ (b3271): putative ABC transporter ATP-binding subunit YhdZ [Inorganic ion transport and metabolism]
- mscL (b3291): large conductance mechanosensitive channel [Cell wall/membrane/envelope biogenesis]
- arfA (b4550): alternative ribosome-rescue factor A [Function unknown]
- mutM (b3635): DNA-formamidopyrimidine glycosylase [Replication, recombination and repair]
- yiiM (b3910): 2-amino-6-N-hydroxylaminopurine resistance protein [Function unknown]
- rpiB (b4090): allose-6-phosphate isomerase/ribose-5-phosphate isomerase B [Carbohydrate transport and metabolism]
- yjdP (b4487): protein YjdP
- yjdI (b4126): PF06902 family protein YjdI [Function unknown]
- yjdJ (b4127): putative N-acetyltransferase YjdJ [Function unknown]
- yjfY (b4199): DUF1471 domain-containing protein YjfY [Function unknown]
- chpS (b4224): ChpS antitoxin of the ChpB-ChpS toxin-antitoxin system [Transcription]
- chpB (b4225): endoribonuclease toxin ChpB [Signal transduction mechanisms]

iModulon: UC-1 iModulon
Category: Unknown
